Organism: Mus musculus
Source: Enrichr library ESCAPE
Set type: gene sets from embryonic stem cell studies: binding targets, perturbation responses, interactions and screen hits
Resource: http://www.maayanlab.net/ESCAPE/

Up-regulated or higher (153):
Slc46a3, Magea9, Trh, Marcks, Ly6g6d, Sox11, Cdc42ep1, Myo18b, Ildr1, Ica1l, Serpinh1, Clgn, Ovol2, Slc4a7, Kdf1, Synj2, H2-T13, Gpx2, Myl7, AW822216, Mpzl2, Thsd1, Gstm3, Cabs1, Slc30a2,
LOC665798, Phyhd1, Thpo, Gstt3, Cldn7, Eeig1, Gpr83, Elk3, Fblim1, Hal, Cltb, Stat4, Piwil4, Acss1, Dpys, TCF1, Acta1, Nlrp4f, Calml4, Fetub, Nkx6-2, Aspg, Il1rl2, Sh3bp1, Lrfn4,
Ica1, Cldn6, Mid1ip1, Stx3, Ppargc1b, Lrrc31, 1500009L16Rik, Gulp1, Perp, Lockd, Cotl1, Igsf21, Vmn1r195, 9430069I07Rik, Firre, Jdp2, Ap1m2, 2310030G06Rik, Glrx, Proc, Ahsg, Ank, Lims2, Dnase2a, B4galnt4,
Spata31d1a, Kcnk1, Ccnd2, Pcolce2, Cd79b, Lnx1, Wscd2, Serp2, Aurkc, Dio3, Egr1, Irf1, Plxnc1, Slc51a, 4933427D06Rik, Cyp4f16, Mroh4, Thy1, Pcolce, AU041783, Emp1, Lrrc34, Pla2g7, Smarca4, Rab31,
Gna14, Catsperz, Sgk1, Il34, B3galnt1, Abracl, Kit, Serpinb1a, Mybpc2, Cdh2, Sigirr, AI427515, Nupr1, Inhbe, Atp1b1, Pmepa1, Tgtp2, Jag1, Ddc, Ppp1r14d, Hspb8, Gdf15, P3h4, Ly6g6e, Fuca2,
Il17rc, Nxph3, Tspan7, Klk1b5, Cfhr1, Irgm1, Bcl6b, Txlnb, Lamc2, Fcgr2b, Ccl25, Apobec2, Bcl6, Il13ra1, Tnfrsf1b, Cmtm7, Pde9a, Krt19, Cdh4, Tnfrsf1a, BC004728, Vegfa, Agpat4, Chst3, H60a,
Flnc, Crb3, Mdfic

Down-regulated or lower (106):
Cfap206, Morn5, Dapk2, Xpnpep2, Zfp467, Alox15, Arhgef38, Cited4, Scn3b, 2210408F21Rik, Ca14, Eml5, D330037H05RIK, Rlbp1, Phf21a, Ung, Hand1, Kcne5, Wnk3, Arl6ip5, Cast, Spag6, Rspo1, Resf1, Zcwpw1,
Letm2, Tmem130, Cd55, Tmem45b, Rcan2, Zfp606, Ppp1r9a, Mall, Nme4, LOC666415, Rapgefl1, Arhgap19, Ptpn22, Gadd45b, Clnk, Rgs2, Commd3, Lalba, Tmprss11d, Tgm2, Ddx3x, Grp, Fgf3, Spaca9, AK162044,
Sema3e, Ankrd35, Cimap3, Samd12, BC052484, Hpcal4, Ncoa7, G6pc2, Nog, Fez1, Hecw2, Cxcl10, Cibar2, Gsta3, Bmerb1, Cfap161, Pla1a, Styk1, Cfap144, Tnfsf13, Sp4, Ca3, Cd82, Fzd2, Vcpip1,
B3gnt7, Thap12, Atg10, Elavl4, Tnks2, Apoc4, Dmbx1, Nkrf, Msln, Acp5, Bmi1, Ankrd13b, Dnase1, Lmnb1, Lrrn4, LOC636687, Bms1, Smurf2, Cfh, Abhd3, Fgd2, Sdk1, Npm2, Rnf20, Ltb,
Cfap45, MRG1, Hoxd10, Pdzd2, Abcb9, Phlda1

Set: SMARCA4-22196727
Study: PMID:22196727
